Van den Ende-Gupta syndrome
Mus musculus, Alliance of Genome Resources disease annotations

A syndrome characterized by severe contractual arachnodactyly, distinctive facial features, blepharophimosis, and absence of neurological involvement that has material basis in homozygous or compound heterozygous mutation in the SCARF2 gene on chromosome 22q11.21.

Identifier: DOID:0111699
Synonyms: blepharophimosis, arachnodactyly, and congenital contractures; Marden Walker Like Syndrome; Marden-Walker-like syndrome without psychmotor retardation; Marden Walker like syndrome without psychomotor retardation; SCARF2-RELATED CONDITION; VDEGS
Parent terms: is a autosomal recessive disease; is a blepharophimosis; is a syndrome; is a Arachnodactyly; is a Contracture; is a Multiple Abnormalities
Evidence codes: IEA electronic annotation

Associated genes (1):
- Scarf2 (scavenger receptor class F, member 2): implicated via orthology, IEA based on SCARF2 (Hsa)
